viable (part 7 of 7)
Drosophila melanogaster, FlyBase phenotype annotations (phenotypic class, or the anatomical structure affected)

A phenotype that is survival to mature adulthood, where mature is defined as after adult stage A3 (FBdv:00006012).

Identifier: FBcv:0000349
Parent terms: is a phenotypic class
Child terms with annotated genes: partially lethal - majority live (159)
Aspect: phenotypic class

Genes whose perturbation gives this phenotype, continued:
- CG11790: CG11790<EY15214>
- eIF2A: eIF2A<c00723>
- Sse: Sse<f03027>
- wek: wek<05271a> PMID:10471707; wek<05271a> PMID:11102372
- ph-p: ph-p<410> PMID:11732091; ph-p<7> PMID:2890438; ph-p<5PS> PMID:9463384; 5 more
- Sas-6: Sas-6<c02901>
- mus217 (mutagen-sensitive 217): mus217<ZII-5470> PMID:15166149
- Met: Met<27> PMID:9826649; Met<3> PMID:16204218; Met<141> PMID:7579570
- mei-889 (meiotic 889): mei-889<1> PMID:23173088
- ccw: ccw<1>
- trp: trp<idl-B-1> PMID:20404479; trp<idl-B-2> PMID:20404479
- CG8531: CG8531<EY07830>
- Toll-7: Toll-7<P114> PMID:23892553; Toll-7<P8> PMID:23892553
- ms(1)1: ms(1)1<1>
- Saysd1: Saysd1<ΔKR> PMID:36848233
- EndoG: EndoG<MB07150> PMID:22421049; EndoG<EY14272>
- CG15021: CG15021<c03960>
- chn: chn<15>
- Sod1: Sod1<CB03598> PMID:17194782; Sod1<n1> PMID:25339624
- Mod(var)224: Mod(var)224<224> PMID:11901117
- rempA: rempA<e02928>
- hmw: hmw<1> PMID:24554765
- Octbeta2R: Octβ2R<f05679>
- ctp: ctp<ins1> PMID:8628263; ctp<1> PMID:8898210; ctp<e21> PMID:8898210; 2 more
- dan: dan<ems3> PMID:12571108
- CG11710: CG11710<f03997>
- Cirl: Cirl<EY12930>
- CG17612: CG17612<c04955>
- Septin5: Septin5<2> PMID:24433211; Septin5<1> PMID:24433211
- tou: tou<EY11548>; tou<02>; tou<EY08961>
- rod: rod<EY04576>
- miple1: miple1<e03148>; miple1<Δ194> PMID:25380037
- CG7685: CG7685<LA00502>
- DCTN2-p50: DCTN2-p50<GFP> PMID:11715021
- lncRNA:CR43627: lncRNA:CR43627<KO> PMID:27516619
- CG2750: CG2750<f01388>
- KrT95D: Pacs<EY12552>
- Df31: Df31<CB02104> PMID:17194782
- CG42455: CG42455<V4>; CG42455<V3>
- RabX5: RabX5<e04143>
- disco: disco<4> PMID:3113740; disco<2> PMID:3113740; disco<3> PMID:3113740; 4 more
- Ir25a: Ir25a<2> PMID:21220098
- mus323: mus323<ZIII-2866> PMID:15166149
- Dipr: Dipr<1> PMID:6801435
- PK2-R2: PK2-R2<f02573>
- bst: bst<P> PMID:10623899
- pwn: pwn<1> (germline clone, recessive); pwn<1> (germline clone, recessive) PMID:1278589; pwn<f04831>
- stet: stet<z3-3835> PMID:12223409; stet<z3-0919> PMID:12223409; stet<z3-4806> PMID:12223409; 5 more
- BG02209: BG02209<BG02209> PMID:17028343
- CG17734: CG17734<EY06693>
- omd: omd<EY03622>
- CG32376: CG32376<f01583>
- CSN4: CSN4<EY08080>
- Yod1: Yod1<EY07831>
- mRpS17 (mitochondrial ribosomal protein S17): mRpS17<CB03663> PMID:17194782
- Prp16: Prp16<EY07051>; Prp16<EY07780>
- PVRAP: PVRAP<1> PMID:37510408; PVRAP<PL00219>; PVRAP<2> PMID:37510408
- aux: aux<L7> PMID:17179082; aux<I670K> PMID:18466624
- Xrcc2: Xrcc2<CC> PMID:32006716
- CG3294: CG3294<f02075>
- lncRNA:TS18: lncRNA:TS18<KO> PMID:27516619
- rdgB (retinal degeneration B): rdgB<V7> PMID:1903119; rdgB<V5> PMID:1903119; rdgB<V2> PMID:1903119
- CG2082: CG2082<c02462>; CG2082<e00558>
- Cbp53E: Cbp53E<f00876>; Cbp53E<Mi2> PMID:26167908; Cbp53E<Mi41> PMID:26167908; 1 more
- CG13073: CG13073<f02831>
- CG3655: CG3655<f02955>
- mir-977: mir-977<KO> (male) PMID:29792159
- E(faf)E306: E(faf)E306<E306> PMID:9332974
- Ndfip: Ndfip<EY11963>
- wrapper: wrapper<f02069>
- Or47b: Or47b<MI05212> PMID:25824290
- pit: pit<5> PMID:9716523; pit<f06954>
- dve: dve<EY10348>; dve<SH255> PMID:9732270
- tapas: tapas<125> PMID:25287931; tapas<CC00825> PMID:17194782; tapas<EY09766>
- SppL: SppL<EY06831>; SppL<24J> PMID:22439002; SppL<SH116> PMID:22439002; 2 more
- CG7668: CG7668<f03604>
- kat-60L1: kat-60L1<BE6> PMID:22915107; kat-60L1<c01236> PMID:19329489; kat-60L1<c01236>; 1 more
- Nepl8: Nepl8<SK3> PMID:29051389
- CG5877: CG5877<f05770>
- G9a: G9a<DD1> PMID:21245904; G9a<hs.Tag:HA> PMID:18039887; G9a<del34> PMID:18039887; 2 more
- Atox1: Atox1<f00729>
- Or10a: Or10a<f03694>
- CG31676: CG31676<f05642>
- lncRNA:CR32773: lncRNA:CR32773<MI01347-GFSTF.2-X> PMID:25824290
- CG7878: CG7878<EY03806>
- Dgk: Dgk<f03609>
- dpr17: dpr17<f07135>
- Shab: Shab<MI00848> PMID:25824290; Shab<MI00848-GFSTF.1> PMID:25824290
- Ciao1: Ciao1<EY11076>
- mspo (M-spondin): mspo<c26> PMID:9205137
- CG7785: CG7785<f06154>
- Su(var)315: Su(var)315<1>
- CG12605: scrape<EY11513>; scrape<1E> PMID:39154080
- mei-9: mei-9<EY14578>; mei-9<357> PMID:23173088; mei-9<140> PMID:23173088; 1 more
- CG6928: CG6928<EY01802>
- flr: flr<EY10317>; flr<CA07499> PMID:17194782
- dyl: dyl<c02647>
- rho-4: rho-4<EY06222>
- VhaAC39-1: VhaAC39-1<cho-1>; VhaAC39-1<cho-2>
- MFS9: VGlut2<f05992>
- BG01707: BG01707<BG01707> PMID:17028343
- Karybeta3: Karyβ3<Wee-P345> PMID:14668392
- CG3065: CG3065<EY02790>
- rdx: rdx<EY11582>; rdx<EY15242>; rdx<MI02928-GFSTF.2> PMID:25824290; 4 more
- vs: vs<66a>; vs<P1>
- Inx2: Inx2<BG02251> PMID:17028343
- Chd1 (Chromodomain-helicase-DNA-binding protein 1): Chd1<4> PMID:18202396; Chd1<5> PMID:18202396
- CG4000 (uncharacterized protein): CG4000<e02742>
- gcm: gcm<rA87> PMID:7553843; gcm<rA87> PMID:8565824; gcm<Pyx> PMID:11901125
- sch: sch<1>
- RhoGAP93B: RhoGAP93B<EY06358>; RhoGAP93B<CRISPR> PMID:33646271
- SRPK: SRPK<129-09> PMID:22854045
- Nedd4: Nedd4<GS13178>; Nedd4<03>; Nedd4<MI07766-GFSTF.0> PMID:26102525
- Smn: Smn<E33> PMID:17353360; Smn<E33> PMID:18369183
- CG32533: CG32533<e00904>
- Camta: Camta<MI04570> PMID:25824290; Camta<f05489>
- αγ-element: αγ-element<S051601>
- ome: ome<c01991>
- mtSSB: mtSSB<f02505>
- wac (wee Augmin): wac<Δ12> PMID:19289792
- CG34434: CG34434<f02362>
- dob: dob<EY05880>
- vig2 (vig2): vig2<PL00470>; vig2<PL00470> PMID:19584931; vig2<18>
- Su(var)208: Su(var)208<1> PMID:19057646
- ed: ed<ts> PMID:14623819; ed<4.12> PMID:12835388; ed<MI01552> PMID:25824290
- kermit: kermit<ex31> PMID:20574526; kermit<ex2> PMID:20574526
- betaTub97EF (beta-Tubulin at 97EF): βTub97EF<MI06334> PMID:29084803; βTub97EF<e01802>
- Fas2: Fas2<e76> PMID:8893022; Fas2<e76> PMID:7946345; Fas2<e76> PMID:7917288; 12 more
- ff (fluff): ff<1>
- RecQ4 (RecQ4 helicase): RecQ4<7470> (recessive)
- CG31522: CG31522<CB02693> PMID:17194782
- Su(var)206: Su(var)206<1> PMID:19057646
- Chpf: Chpf<e02317>; Chpf<f01354>; Chpf<EY00553>
- bsk: bsk<EY01915>
- Nnk: Nnk<SK2> PMID:29051389
- Cadps: Cadps<8-M316> PMID:18245350
- Mec2: Mec2<f01352>; Mec2<f06342>
- Su(var)209: Su(var)209<1> PMID:19057646
- unc-45: unc-45<EY03034>
- Fs(2)1: Fs(2)1<1> PMID:3135684
- GstO3: GstO3<EY06649>
- Naa40: Naa40<c06246>; Naa40<f05191>
- aft: aft<M32> PMID:35260552
- Ork1: Ork1<d09258>
- tonomacrochaetae (tonomacrochaetae): tonomacrochaetae<1>
- Gel: Gel<9.8> PMID:34162956; Gel<9.3> PMID:34162956
- Mod(var)1250: Mod(var)1250<1250> PMID:11901117
- CG15260: CG15260<d10778>
- mRpL47: mRpL47<EY10122>
- Eip63E: Eip63E<EY12371>; Eip63E<EY11305>; Eip63E<CA06742> PMID:17194782
- CG11975: Wdr45<d06507>
- Nak (Numb-associated kinase): Nak<f04720>; Nak<1> PMID:22017988; Nak<2> PMID:22017988
- enc: enc<BB129> PMID:8565840
- Erk7: Erk7<1> PMID:33369866
- Fkbp39: Fkbp39<5-HA-2440> PMID:17363962; Fkbp39<5-HA-2590> PMID:17363962
- tio: tio<473> PMID:15936749
- CG11141: CG11141<f04868>
- CG15096: CG15096<e00079>
- Lip2: Lip2<f06907>
- CG8188: Ube2S<EY08275>
- Prp5: Prp5<EY13571>
- CG13003: CG13003<d09754>
- drongo: drongo<MI03906> PMID:25824290; drongo<MI03906-GFSTF.2> PMID:25824290
- ml: ml<1> (reduced)
- Cli (Clipped wings): Cli<1>
- CG10948: anw<c02658>; anw<1> PMID:41002027
- CG17124: CG17124<c01575>
- larp (La related protein): larp<CC06230> PMID:17194782; larp<mtr-null> PMID:19631203; larp<43> PMID:17951964
- Mps1: Mps1<Exc23> PMID:17630834
- OstDelta: OstΔ<DG02210> PMID:12242231
- Oatp30B: Oatp30B<e00405>; Oatp30B<Δ2-14> PMID:24859129
- Scsalpha1 (Succinyl-coenzyme A synthetase alpha subunit 1): Scsα1<c01235>
- Ets21C: Ets21C<Δ10> PMID:31167145; Ets21C<f03639>
- SK: SK<f07979>; SK<1> PMID:21957252
- lncRNA:CR43753: lncRNA:CR43753<KO> PMID:27516619
- Hsp67Bc: Hsp67Bc<d06009>; Hsp67Bc<0> PMID:32943578; Hsp67Bc<0> PMID:35434490
- DTD44.3: DTD44.3<44.3> PMID:11156991
- Axn: Axn<8-13> PMID:12072470; Axn<16-21> PMID:12072470; Axn<8-66> PMID:12072470
- CG31248: CG31248<PL00020>
- Tmem131 (Transmembrane protein 131): Tmem131<EY09141>
- tej: tej<48-5> PMID:20362446
- CG32444: Galm1<f00963>
- ssep: ssep<c00440>
- Ide: Ide<KO> PMID:20493190
- Nep4: Nep4<mNG> PMID:41274942
- mys: mys<b1> (male) PMID:15194810; mys<b56> (male) PMID:15194810; mys<b69> (male) PMID:15194810; 54 more
- Ist1: Ist1<51> (heat sensitive) PMID:31412999
- CG43347: CG43347<1A> PMID:39154080
- Mink: Mink<f02851>
- Dh31-R: Dh31-R<f05546>
- CNMaR: CNMaR<MI01128> PMID:25824290
- spag: spag<EY11196>
- BG01563: BG01563<BG01563> PMID:17028343
- CG5895 (uncharacterized protein): CG5895<EY15610>
- sgll: sgll<KI.hPNPO.WT> PMID:35217610; sgll<KI.hPNPO.R116Q> PMID:35217610
- Skel: Skel<f03543>
- pyd: pyd<G1> PMID:8843398; pyd<MI01205> PMID:25824290; pyd<B12> (maternal effect) PMID:21508316; 19 more
- exd: exd<GFP> PMID:32053778
- Echs1: Echs1<EY08499>
- CG18081: simba2<H3>
- sif: sif<MI02376-GFSTF.2> PMID:25824290; sif<MI02376-GFSTF.2> PMID:30290152
- CG12911: CG12911<EY06648>
- Calx: Calx<D> PMID:15694324; Calx<C> PMID:15694324; Calx<E> PMID:15694324; 2 more
- CG17350: CG17350<MB01546> PMID:22885376; CG17350<e03687>
- CG6813: CG6813<f05030>
- roam: roam<1> PMID:9539434
- Pde11: Pde11<e02198>
- Curl: Curl<3>
- l(1)G0289: l(1)G0289<EY09849>
- CG11638: CG11638<CB02337> PMID:17194782
- CG5131: CG5131<EY12407>
- Npc2b: Npc2b<18> PMID:17804599; Npc2b<22> PMID:17804599; Npc2b<19> PMID:17804599
- CtsF: CtsF<CC00625> PMID:17194782
- CG32647: CG32647<f04453>
- Atg16: Atg16<d67> PMID:27708416; Atg16<d129> PMID:27708416
- beat-IIIc: beat-IIIc<MI03726> PMID:25824290
- CG14634: CG14634<f02973>
- btsz: btsz<EY03603>; btsz<10418> PMID:14581614; btsz<10418>; 1 more
- CG18324: CG18324<EY03464>
- ringer: ringer<f08099>
- CG9288: CG9288<f00354>
- crb: crb<GFP-A> PMID:19429710; crb<1-7-HA> PMID:25412384; crb<PXGE24w+> PMID:21652525; 3 more
- CG9582: CG9582<f00857>
- mir-252: mir-252<IM11> PMID:30582233
- acclinal-wing: acclinal-wing<1>
- Z2528: Z2528<Z2528> PMID:20404479
- CG30096 (uncharacterized protein): CG30096<f05490>
- Pif1: Pif1<EY10295>
- CheB93a: CheB93a<SK1> PMID:29051389; CheB93a<SK4> PMID:29051389
- Art1 (Arginine methyltransferase 1): Art1<KG09631> PMID:18468516
- crol: crol<d03228> PMID:20100936; crol<1ex15> PMID:10753511; crol<3ex5> PMID:10753511; 2 more
- CG42340: CG42340<f00393>
- Targ1: Targ1<EY15412>
- Frq1: Frq1<MI00709-GFSTF.0> PMID:25824290; Frq1<MI00709> PMID:25824290
- Top3alpha: Top3α<EP2272> PMID:15537633; Top3α<EP2272> PMID:17075047
- lolal: lolal<02>
- PsGEF: PsGEF<Δ21> PMID:19422675; PsGEF<Δ55> PMID:19422675; PsGEF<e02316>
- CG30457: CG30457<f03866>
- toc: toc<KG08989>; toc<f03317>
- MMS-2: MMS-2<MMS-2> PMID:11267835
- Mst27D: Mst27D<cc1-4> PMID:37428798; Mst27D<LL01793> PMID:37428798
- Setd3: Setd3<KO> PMID:30067821
- Muc55B: Muc55B<f06287>
- CG42367: CG42367<e00164>
- Epac: Epac<f07038>
- Mod(var)1367: Mod(var)1367<1367> PMID:11901117
- Acp53C14b: Acp53C14b<f04406>
- ni2: ni2<1>
- Atg7: Atg7<d30> PMID:18056421; Atg7<d77> PMID:18056421; Atg7<d4> PMID:18056421
- EDTP: EDTP<EP2389> PMID:16428301; EDTP<EP922> PMID:16428301; EDTP<EP2075> PMID:16428301; 2 more
- alpha-Man-Ib: α-Man-Ib<f07221>
- fil: fil<1>
- Strip: Strip<CB02228> PMID:17194782; Strip<e04482>; Strip<f01271>
- qvr: qvr<EY04063>
- mei-217: mei-217<f04441>; mei-217<1330> PMID:23173088
- CG9674: Glts<PL00282>
- Fic: Fic<55> PMID:22544313; Fic<30C> PMID:29089387
- wdl: wdl<1>
- CG10747 (uncharacterized protein): CG10747<EY08730>
- Xrp1: Xrp1<Ex-long> PMID:30209068; Xrp1<CB05263> PMID:17194782; Xrp1<BG01279> PMID:17028343; 1 more
- patulous: patulous<1>
- ncd: ncd<EY03397>
- Vha44: Vha44<EY02202>
- CG8301: CG8301<c05730>
- CG3618: CG3618<EY11118>
- lig: lig<P1> PMID:12524348
- pag: pag<S026332> PMID:15704116
- Galphao: Gαo<MI00833> PMID:25824290; Gαo<k06915> PMID:10352022; Gαo<MI06587-GFSTF.2p> PMID:26102525; 2 more
- Dpp10: Dpp10<f06271>
- cwo: cwo<PB9> PMID:18375860
- Mettl3: Mettl3<null> PMID:27919077; Mettl3<Δcat> PMID:27919077; Mettl3<SK2> PMID:28675155
- l(2)k13215: l(2)k13215<k13215b>
- CG9171: CG9171<CB02706> PMID:17194782; CG9171<EY10262>
- drw: drw<2>
- Graf: Graf<EY09461>; Graf<1> PMID:28993397
- E(rst)C317: E(rst)C317<C317> PMID:10978286
- ths (thisbe): ths<G18816> PMID:19515694
- Ets97D: Ets97D<tne-1> PMID:8247539
- Cam: Cam<Wee-P114> PMID:14668392; Cam<2> PMID:8637889
- lncRNA:CR45418: lncRNA:CR45418<KO> PMID:27516619
- mir-92a: mir-92a<KO> PMID:25535920
- Su(z)2: Su(z)2<d01221> PMID:25714570; Su(z)2<EY09805>; Su(z)2<handC-GFP1.1> PMID:25714570; 5 more
- lok: lok<p6> PMID:14729967; lok<p6> PMID:25205668
- fz2: fz2<C1> PMID:11970894
- upd2: upd2<Δ3-62> (recessive) PMID:16277982; upd2<Δ> PMID:23038775
- 106y: 106y<106y> PMID:11777172
- Paip1: Paip1<BG02470> PMID:17028343
- CG30015: CG30015<f01474>; CG30015<EY07673>; CG30015<GSG4356> PMID:18202369; 1 more
- Cul2: Cul2<EY09124>; Cul2<EY09124> PMID:21869472
- CG11211: CG11211<f02744>
- rhea: rhea<MI00296> PMID:21985007
- Orc4: Orc4<WT> PMID:31818869
- Rab35: Rab35<EYFP> PMID:25942626
- peo: peo<c00428>
- msi: msi<EY07912>; msi<900>
- orb2::Mmus\Cpeb2: orb2::Mmus\Cpeb2<RBD.GFP> PMID:23083740
- mbc: mbc<32-2>
- CG9062: Uaf1<CB02056> PMID:17194782
- Upf2 (Upf2): Upf2<C72> PMID:22740637; Upf2<13D> PMID:22740637; Upf2<2-8A> PMID:22740637; 3 more
- bre: bre<1> (male)
- PSMG1: PSMG1<f01807>; PSMG1<f01807> PMID:30679029
- Nop60B: Nop60B<1> PMID:10087258; Nop60B<DL4> PMID:12645924
- dao: dao<C7> PMID:20212103
- E(rst)C389: E(rst)C389<C389> PMID:10978286
- Rilpl: Rilpl<EY06476>
- CG5973: CG5973<f03909>
- CG15891: CG15891<f06121>
- ced-6: ced-6<EY11592>
- dy: dy<f04509>
- zfh2: zfh2<EAB> PMID:23811114; zfh2<2-M390.R> PMID:15340080
- Mlc2: Mlc2<S66A> PMID:7715694; Mlc2<S66A> PMID:7715706; Mlc2<S67A> PMID:7715694; 3 more
- LPCAT: LPCAT<EY07993>
- Pgd: Pgd<I>
- Kyat: Kyat<e00299>
- CG15861: CG15861<EY15161>
- Pkc98E: Pkc98E<FRT> PMID:33789918
- Mhc: Mhc<9> PMID:8114087; Mhc<ifm(2)RU2-3> PMID:10471711; Mhc<ifm(2)RU2-13>; 27 more
- Cmtr1: Cmtr1<13A> PMID:35260552; Cmtr1<W231X> PMID:32504809; Cmtr1<EY08403>
- CG15706: CG15706<e04194>
- Afti (Aftiphilin): Afti<c07132>
- vas: vas<ETo14> PMID:11454766
- droopy: droopy<1>
- acd(2)5G23: acd(2)5G23<5G23> PMID:9405700
- moz: moz<UK> (adult stage) PMID:9550716; moz<5720> (adult stage) PMID:9550716
- Tpi: Tpi<hTPI.WT> PMID:25463631; Tpi<hTPI.I170V> PMID:25463631; Tpi<sgk-R2> PMID:16980388; 9 more
- CG33203: CG33203<EY08542>
- ninaG (ninaG): ninaG<e00313>
- RhoGAP18B: RhoGAP18B<1> PMID:17018286; RhoGAP18B<6> PMID:17018286; RhoGAP18B<2> PMID:17018286; 2 more
- TkR99D: TkR99D<EY15806>; TkR99D<f02797>
- Drak: Drak<del> PMID:20573980; Drak<del> PMID:30530503; Drak<KO> PMID:20573980
- RabX4: RabX4<CRISPR> PMID:33666175; RabX4<EYFP> PMID:25942626
- Ntf-2: Ntf-2<unspecified> (male) PMID:11943764
- lncRNA:CR9162 (long non-coding RNA:CR9162): lncRNA:CR9162<d03190>; lncRNA:CR9162<EY13854>
- Mod(var)1317: Mod(var)1317<1317> PMID:11901117
- CG10474: CG10474<RT1> PMID:29051389
- mod: mod<CB02172> PMID:17194782
- Csr: Csr<3> PMID:8536975; Csr<2> PMID:8536975; Csr<1> PMID:8536975
- CG33108: CG33108<EY04458>
- gish: gish<EY15206>; gish<EY06451>; gish<CB02804> PMID:17194782
- Obp83ef: Obp83ef<e00978>
- CG11951: CG11951<f00339>
- lncRNA:CR43622: lncRNA:CR43622<KO> PMID:27516619
- CG8778 (uncharacterized protein): CG8778<c00172>; CG8778<CR70143-KO-kG4> PMID:38416643
- CG31600: CG31600<f04602>
- CG10650: CG10650<d00783>
- mus315: mus315<ZIII-2629> PMID:15166149
- Polr2A: Polr2A<ts+R1> PMID:9669327; Polr2A<ts+R5> PMID:9669327; Polr2A<4> PMID:8321225; 38 more
- sll: sll<S142214> PMID:12853478
- esn: esn<KO6> PMID:21937715; esn<d07374>
- Opa1: Opa1<f03594> PMID:18193945
- Su(var)324 (Suppressor of variegation 324): Su(var)324<1>
- Uf: Uf<1>
- VhaSFD: VhaSFD<G00259> PMID:30943394; VhaSFD<G00259> PMID:16670086
- Ccdc58: Ccdc58<f01739>
- Su(var)201: Su(var)201<1> PMID:19057646
- Wnt5: Wnt5<400> PMID:30341100; Wnt5<D7> PMID:12660735
- CARPB: CARPB<e03908>
- spn-B (spindle B): spn-B<BC> PMID:9732269; spn-B<2> PMID:9732269; spn-B<CN> PMID:9732269; 2 more
- MFS10: MFS10<d05929>
- zpg: zpg<z-2533> PMID:11973283; zpg<z-2552> PMID:11973283; zpg<z-0918> PMID:11973283; 3 more
- wntD: wntD<KO2> PMID:16107793; wntD<KO1> PMID:16107793
- RhoGDI: RhoGDI<11>
- Exd2: Exd2<EY03872>
- dib: dib<e01927>
- CG42748: CG42748<EY15308>
- CG3036: CG3036<CA06801> PMID:17194782
- CG12659: CG12659<EY10840>
- Dcr-2: Dcr-2<L188F> PMID:18454937; Dcr-2<P365L> PMID:18454937; Dcr-2<A1453T> PMID:18454937; 3 more
- osh: osh<1>
- Cpr56F: Cpr56F<EY11028>
- poe: poe<5970> (adult stage) PMID:9550716
- NT5E-2: NT5E-2<d00824>
- Hs3st-A (Heparan sulfate 3-O sulfotransferase-A): Hs3st-A<d07752>; Hs3st-A<e00779>
- CG5181: CG5181<c01211>
- Mondo: Mondo<EY00908>
- AkhR: AkhR<null> PMID:18805809; AkhR<EY11371>; AkhR<c03956>
- CG14506: CG14506<c03887>
- CG34445 (uncharacterized protein): CG34445<EY10857a>
- 5-HT7 (5-hydroxytryptamine (serotonin) receptor 7): 5-HT7<f05214>
- mars: mars<f07689>; mars<91> PMID:19174464; mars<EP2477> (temperature conditional) PMID:19486529
- Csk: Csk<c04256>
- gammaCOP (Coat Protein (coatomer) gamma): γCOP<A383.2M3> PMID:18802472; γCOP<A383.2M3> PMID:16169286; γCOP<11a>
- CG31760: CG31760<f00408>; CG31760<f00461>
- CG32280: CG32280<e03473>
- Corp: Corp<95B> PMID:26230084
- Prosap: Prosap<138> PMID:29074576; Prosap<PL00462>; Prosap<8k> PMID:29074576; 2 more
- CG8500: CG8500<EY03670>
- pnut: pnut<EY03208>
- simj: simj<EY06297>
- CG5787: CG5787<f07726>
- CG8060: CG8060<f07570>
- CG4752: Oplah<d07156>
- CG32267: Tom5<c02275>
- loqs: loqs<f00791> PMID:15918770; loqs<f00791> PMID:22343898
- Rad9: Rad9<10-8> PMID:20078428
- Sdc: Sdc<EY04602>; Sdc<CC00871> PMID:17194782; Sdc<EY07208>
- ppk9: ppk9<EY10905>
- X11L (X11L): X11L<e03317>; X11L<80> PMID:23658195
- CG15332: CG15332<f05798>
- Tmem63: Tmem63<2> PMID:33657409; Tmem63<1> PMID:33657409; Tmem63<KO> PMID:35780140
- Rab26: Rab26<EYFP> PMID:25942626; Rab26<CRISPR> PMID:33666175
- CG13640: CG13640<c04775>
- P29: P29<P29> PMID:10207150
- CG16719: Spef1b<1> PMID:40492112
- mnd: mnd<EY00526>
- Kdm5: Kdm5<17.1> PMID:17311883
- ZnT41F: ZnT41F<EY09370>
- scyl (scylla): scyl<unspecified> PMID:15545626; scyl<24xMS2> PMID:35246556
- alpha-Man-Ia: α-Man-Ia<EY07960>
- orb2: orb2<CB04897> PMID:17194782; orb2<ΔQGFP> PMID:23083740; orb2<R> PMID:34473243; 5 more
- ebi: ebi<P7> PMID:22041576
- beat-IIa: beat-IIa<f00670>
- Galphaf (G protein alpha subunit f): Gαf<c05874>
- arm: arm<Tag:MYC,Tag:PM(hKRAS)> PMID:10021350; arm<weep> PMID:22159415; arm<EY15565>
- sev: sev<f02355>
- JMJD6: JMJD6<FM1> PMID:28701701; JMJD6<FM1> PMID:17522160
- ct: ct<6> PMID:17248929; ct<6> PMID:8812116; ct<6> PMID:8913756; 14 more
- Vajk4 (Vajk4): Vajk4<f05583>
- KCNQ: KCNQ<370> PMID:17360457; KCNQ<EY08364>; KCNQ<186> PMID:17360457
- inaC: inaC<e00783>
- Rad1: Rad1<f02242>
- p38b: p38b<Δ45> PMID:22014527; p38b<Δ25> PMID:22014527
- Kaz: Kaz<c01438>
- Veneno: Veneno<c04938>
- St3: St3<c01555>
- CG1407: CG1407<f07024>
- CG7702: CG7702<d06784>
- bigmax: bigmax<d07258>
- Dhc36C: Dhc36C<LA00085>
- Ncc69: Ncc69<r2> PMID:21125654; Ncc69<r1> PMID:21125654; Ncc69<PL00618>
- Pen: Pen<EY09095>; Pen<k14401a>
- gry: gry<EGFP> PMID:29273580
- Trpml: Trpml<PL00182>
- M82-19: M82-19<M82-37> PMID:11222137; M82-19<M82-19> PMID:11222137
- hpRNA:CR32207: hpRNA:LINR-3<Δ> PMID:36044841
- Acn: Acn<fs1> PMID:8683095
- CrzR: CrzR<01> PMID:24489834
- Adgf-A: Adgf-A<d11616>
- Tnks: Tnks<m23> PMID:24768997; Tnks<CB03249> PMID:17194782; Tnks<m250> PMID:24768997
- CG17343: CG17343<c02988>
- Pdk1: Pdk1<5> (somatic clone) PMID:11752451; Pdk1<MI06823> PMID:25824290; Pdk1<MI06823-GFSTF.0> PMID:25824290
- 5-HT2A: 5-HT2A<PL00052>; 5-HT2A<PL00052> PMID:17443822
- CG18327: CG18327<f01465>
- Cip4: Cip4<Δ32> PMID:19716703; Cip4<EY11321>; Cip4<EY10134>; 1 more
- Cht11: Cht11<f02328>
- vilya: vilya<EY07076>; vilya<826> PMID:23173088
- CG4362: CG4362<f00668>
- SKIP: SKIP<EY09050>; SKIP<EY06961>; SKIP<PL00026>; 1 more
- cert: cert<1> PMID:17592126; cert<c00719>; cert<MI04831-GFSTF.0> PMID:25824290; 1 more
- Dns: Dns<1> PMID:8660866
- Sps1: Sps1<rev> PMID:12527370
- nab: nab<EP13> PMID:17428824
- GT7-45: GT7-45<GT7-45> PMID:11156992
- link: link<e04231>
- CG5039 (uncharacterized protein): CG5039<f07640>
- Vha100-3: Vha100-3<D3> PMID:32754202
- beat-Ib: beat-Ib<f04746>; beat-Ib<e00831>
- peb: peb<1> PMID:11959832; peb<1> PMID:15454543; peb<1> PMID:9187140
- Hexim: Hexim<EY16325>; Hexim<EY14285>; Hexim<e03375>
- trk: trk<Δ> PMID:24584029
- CG9497 (uncharacterized protein): CG9497<e01580>
- bam: bam<EY03755>
- CG14995: CG14995<T190-61>; CG14995<EY11000>
- Mnr: Mnr<f02961>
- CG9265: CG9265<d00690>
- CG16952: CG16952<e03798>
- Grip128: Grip128<326> PMID:16971473; Grip128<352> PMID:16971473
- EMC7: EMC7<1> PMID:31263175
- sog: sog<P129D> PMID:15872004; sog<P129D>; sog<P129D> PMID:11585808
- Treh: Treh<s1> PMID:27469628; Treh<s1> PMID:32679096; Treh<EY14712>; 1 more
- insb: insb<ΔDsRed> PMID:38110249
- 18w: 18w<Δ1-12> PMID:9321392
- CG42750: CG42750<f03296>
- cindr: cindr<CA06810> PMID:17194782; cindr<CA06686> PMID:17194782
- Eig71Eh: Eig71Eh<SK4> PMID:29051389; Eig71Eh<SK3> PMID:29051389
- tef: tef<k15914> PMID:16816414; tef<Z5549> PMID:11139508; tef<Z5864> PMID:11139508; 3 more
- SLO2: SLO2<MI13397-TG4.2> PMID:34544836; SLO2<CRISPR> PMID:34544836; SLO2<MI00963-GFSTF.2> PMID:26102525
- Pi3K21B: Pi3K21B<EY06407>
- sbm: sbm<EY09200>
- RasGAP1: RasGAP1<deltaD2> PMID:1610563; RasGAP1<H142> PMID:8582281; RasGAP1<HSA.5> PMID:9256463; 7 more
- Pka-C1: Pka-C1<Cos-2R+1> PMID:3596008; Pka-C1<Cos-3R+4> PMID:3596008; Pka-C1<Cos-3R+2> PMID:3596008; 2 more
- Sdr: Sdr<Df> PMID:23307869; Sdr<1> PMID:23307869
- Sirt1: Sirt1<17> (female) PMID:12663533; Sirt1<CB02821> PMID:17194782; Sirt1<17> (male) PMID:12663533; 2 more
- Su(var)203: Su(var)203<203> PMID:19057646
- Su(rst)C451: Su(rst)C451<C451> PMID:10978286; Su(rst)C451<E41> PMID:10978286
- CycB: CycB<CC01846> PMID:17194782; CycB<2> PMID:9851980; CycB<EY08217>; 4 more
- Dhod: Dhod<CA2> PMID:2852138; Dhod<13> PMID:2482933; Dhod<CA2> PMID:2482933
- Ilp1: Ilp1<1> PMID:20195512
- CG32373 (uncharacterized protein): CG32373<e00572>; CG32373<EY08553>
- lncRNA:roX1: lncRNA:roX1<ex58A> PMID:16125915; lncRNA:roX1<ex7B> PMID:16125915; lncRNA:roX1<ex84A> PMID:16125915; 6 more
- CG3520: CG3520<f04874>
- a(2)48 (abnormal abdomen (2) 48): a(2)48<48>
- Su(rst)E156: Su(rst)E156<E156> PMID:10978286
- CG8908: CG8908<f02292>
- E(rst)K166: E(rst)K166<K166> PMID:10978286
- pph: pph<1>
- Mod(var)1658: Mod(var)1658<1658> PMID:11901117
- CG9444: CG9444<f03469>
- lncRNA:CR42859: lncRNA:CR42859<KO> PMID:27516619
- DTD45.8: DTD45.8<45.8> PMID:11156991
- primo-1: primo-1<f03836>
- CG5235: CG5235<EY02761>
- lncRNA:CR43434: lncRNA:CR43434<KO> PMID:27516619
- haf: haf<EY08668>
- CG1544: Oadh<f06723>
- Su(rst)E218: Su(rst)E218<E218> PMID:10978286; Su(rst)E218<E287> PMID:10978286
- bves: bves<f01200>
- Cep135: Cep135<c04199> PMID:19321663
- Ype: Ype<eb>
- mld: mld<EY12290>; mld<c00300>
- Asph: Asph<ZCL1605>; Asph<KG09881>
- Snm1: Snm1<ZIII-2589> PMID:15166149; Snm1<ZIII-4709> PMID:15166149
- SP1173: SP1173<c06239>
- tsh: tsh<75> PMID:28306072; tsh<75> PMID:27747411; tsh<55> PMID:28306072; 7 more
- slmo: slmo<c682> PMID:14673704
- Mgat1: Mgat1<1> (conditional) PMID:16522637
- spo: spo<e02785>
- CG8860 (uncharacterized protein): CG8860<e00396>
- DIP-alpha: DIP-α<MI02031-GFSTF.1> PMID:25824290; DIP-α<MI02031> PMID:25824290
- egr: egr<e1> PMID:14729967; egr<66> PMID:17139248; egr<3> PMID:12065414; 2 more
- ATPsynbetaL: ATPsynβL<e01800>
- CG2162: CG2162<EY06519>
- Ptp10D: Ptp10D<101> PMID:10648238; Ptp10D<CC06344> PMID:17194782; Ptp10D<1> PMID:18356078; 1 more
- CG10516: CG10516<EY13059>
- Bili: Bili<f00718>
- Lmpt: Lmpt<01>; Lmpt<c04937>; Lmpt<EY11877>
- CG9391: CG9391<EY09273>
- sv: sv<4G> PMID:11526071; sv<spa-p65>; sv<rugoso-nu> PMID:15466427; 1 more
- CG1236: CG1236<EY05030>
- fabp: fabp<CA06960> PMID:17194782; fabp<BG02200> PMID:17028343
- spz3: spz3<EY06670>
- E(rst)C109: E(rst)C109<C109> PMID:10978286
- beat-Ic: beat-Ic<MI01467> PMID:25824290
- CG34377 (uncharacterized protein): CG34377<c05998>
- CG42249: xgr<e03318>
- CG6426: CG6426<k10209>; CG6426<k04810>; CG6426<k10209> PMID:11102372
- Trl: Trl<MI02741> PMID:25824290; Trl<13C> PMID:27468311; Trl<3xFLAG-mEos3.2>
- Ask1: Ask1<MI02915-GFSTF.2> PMID:25824290
- CG7492: CG7492<Δ17> PMID:15448690; CG7492<EY08553>
- kek5: kek5<f05515>; kek5<EY05915>
- aly: aly<z3-1393> PMID:11076766; aly<z3-4302> PMID:11076766; aly<PL00002>; 2 more
- mei-105: mei-105<1> PMID:23173088
- dj-1beta: dj-1β<Δ154> PMID:16139213; dj-1β<GE23381> PMID:16203113; dj-1β<Δ93> PMID:16139213; 2 more
- CG11523: CG11523<f05435>
- Bmcp: Bmcp<BG02446> PMID:16387864
- Z0189: Z0189<Z0189> PMID:20404479
- smh: smh<1>
- gl: gl<HSA.1> PMID:9256463; gl<SAE-9> PMID:16415372; gl<179> PMID:11063695; 1 more
- Nadk1a: Nadk1a<LA00952>; Nadk1a<90-3> PMID:11861563
- CG14478: CG14478<CB02133> PMID:17194782
- boi: boi<KO> PMID:20048000; boi<EY09847>; boi<C1> PMID:21044292
- C1GalTA: C1GalTA<KG02976> PMID:18985719
- alpha-Cat: α-Cat<CPTI002342> PMID:25294943; α-Cat<MI02577-GFSTF.0> PMID:25824290; α-Cat<MI02577> PMID:25824290
- Toll-9 (Toll-9): Toll-9<EY14405>; Toll-9<c05666>
- BG01533: BG01533<BG01533> PMID:17028343
- Pkcdelta: Pkcδ<e04408>
- dpr16: dpr16<EY04150>
- MFS12: MFS12<f05501>
- Stat92E: Stat92E<EY10528>; Stat92E<HJ> PMID:9032284
- Plod: Plod<EY11195>
- Su(P): mPges2<EY13245>
- rlu: rlu<1>
- CG7366: CG7366<PL00213>
- CG15772: CG15772<f04506>
- SNF4Agamma (SNF4/AMP-activated protein kinase gamma subunit): SNF4Aγ<EY07066>; SNF4Aγ<MI09417-FF.PT-EGFP> PMID:28561736; SNF4Aγ<EP648> PMID:18285699
- som: som<1>
- E(faf)E263: E(faf)E263<E263> PMID:9332974
- unc-5: unc-5<MI05371> PMID:25824290
- gwl: gwl<scant> PMID:8913753
- CG32121 (uncharacterized protein): tono<ΔBTB-HA> PMID:39163855; tono<ΔZFs-HA> PMID:39163855; tono<HA> PMID:39163855; 2 more
- Gbs-76A (Glycogen binding subunit 76A): Gbs-76A<c02710>
- MESK3: MESK3<EP3728> PMID:11063696
- Nap1: Nap1<EY08596>; Nap1<KO5> PMID:12618400; Nap1<KG03959> PMID:14752009; 1 more
- CG3777: CG3777<EY13100>
- ecp: ecp<1>
- Rbfox1: Rbfox1<CC00511> PMID:17194782; Rbfox1<MI07729> PMID:25824290; Rbfox1<PL00487>; 1 more
- Pcyt1: Pcyt1<99> PMID:14597574; Pcyt1<CB02171> PMID:17194782; Pcyt1<124> PMID:14597574
- wisp: wisp<KG05287> PMID:18434412
- wake: wake<29-3> PMID:26131556
- CG31268 (uncharacterized protein): CG31268<c02630>
- CG14669 (uncharacterized protein): CG14669<c06402>
- CG4572 (uncharacterized protein): CG4572<c05963>
- kar: kar<f06017>
- ham: ham<LA00005>
- stg (string): stg<Dr-FA30> PMID:10452846; stg<EY12388>; stg<01>; 4 more
- CG31109: CG31109<f01847>
- koi (klaroid): koi<CB04483> PMID:17194782; koi<79> PMID:18820457; koi<80> PMID:18820457; 4 more
- CG14301: CG14301<e03694>
- CG4452: CG4452<c01056>
- Hat1: Hat1<Δ130> PMID:31784689; Hat1<CB03625> PMID:17194782; Hat1<Δ184> PMID:31784689
- CR10102: CR10102<EY14313>
- BG01095: BG01095<BG01095> PMID:17028343
- BEAF-32: BEAF-32<A-KO> PMID:17435231; BEAF-32<AB-KO> PMID:27226322
- mir-375: mir-375<KO> PMID:25535920
- CG32944: CG32944<PL00206>
- Pgant6: Pgant6<e00279>
- SmD3: SmD3<P01793> PMID:20570937
- E(var)c101: E(var)c101<1> PMID:6813058
- SAK (Sak kinase): SAK<Ubi.GFP> PMID:18555779; SAK<Aa74> PMID:29500190
- CG10841: CG10841<PL00060>
- cln: cln<1> PMID:7498742; cln<SF3-2> PMID:10747059; cln<SF3-3> PMID:10747059
- CG5011 (uncharacterized protein): CG5011<O3>; CG5011<O1>
- can: can<z3-0611> PMID:11316795; can<z3-2824> PMID:11316795; can<z3-0246> PMID:11316795
- CG42268: CG42268<f05273>; CG42268<f06738>
- CG3823: CG3823<KG09752>
- NdufV3: NdufV3<e04370>
- CG12984: CG12984<f06763>
- Arms: Arms<e00881>
- CG4730: CG4730<e01279>
- CG13838: CG13838<2-3>
- mus216: mus216<ZII-5359> PMID:15166149
- Kah (Kahuli): Kah<f06749>
- Mod(rst)B42: Mod(rst)B42<B42> PMID:10978286
- CtsL2: CtsL2<e00490>
- GAPsec: GAPsec<c05919>; GAPsec<c05919> PMID:18772345
- ND-30 (NADH dehydrogenase (ubiquinone) 30 kDa subunit): ND-30<EY03664>
- Hira: Hira<HR1> PMID:17967064
- W41: W41<W41> PMID:15545659
- Orai: Orai<EY11818>; Orai<EY01467>
- Arts: Arts<null1> PMID:29459709; Arts<null2> PMID:29459709
- mir-283: mir-283<KO> PMID:25535920
- BI-1: BI-1<EY03662>; BI-1<ex83> PMID:16979558
- scb: scb<Vol-2> PMID:10995831; scb<Vol-1> PMID:10995831; scb<EY02806>; 1 more
- nsl1: nsl1<02>
- px: px<EY10083>; px<T190-202>; px<EY10541>; 2 more
- m: m<33d>; m<68>; m<33c>; 2 more
- DTD46.5: DTD46.5<46.5> PMID:11156991
- CG18231: CG18231<f03022>
- Con: Con<Fvex236> PMID:7917289; Con<Fvex238> PMID:9108360; Con<Fvex238> PMID:7917289; 1 more
- cysu: cysu<MB04819> PMID:28077066; cysu<c00427>
- lbl: lbl<f02857>
- DZIP1: DZIP1<1> PMID:31821146
- Fer2: Fer2<e03248>
- p120ctn: p120ctn<308> PMID:12551951
- Brca2: Brca2<KG03961> PMID:28040742; Brca2<56E> PMID:18266476; Brca2<KO> PMID:18266476
- Rift: Rift<PL00021>; Rift<MI04094-GFSTF.2> PMID:26102525
- lola: lola<T190-160>; lola<EY10040>; lola<KO.A> PMID:29212035; 5 more
- frm: frm<PL00562>
- APC7: APC7<1> PMID:17878237; APC7<EY11333>
- mthl1: mthl1<EY16157>
- gpp: gpp<94A> PMID:15371351; gpp<72A> PMID:15371351; gpp<1A> PMID:19348653; 1 more
- ptd: ptd<1>
- regucalcin: regucalcin<f06398>
- chp: chp<Z5240> PMID:20404479; chp<2> PMID:24705015; chp<Z2482> PMID:20404479; 3 more
- elm: elm<EY07304>
- Pink1: Pink1<GFP> PMID:30772175; Pink1<unspecified> PMID:16672980; Pink1<5> PMID:16672981; 6 more
- Smr: Smr<EY15527>
- l(3)L1231: l(3)L1231<EY14558>
- Rac2: Rac2<Δ> PMID:11919635; Rac2<Δ> PMID:16168982; Rac2<Δ> PMID:35612426
- CG10959 (uncharacterized protein): CG10959<c02347>
- Sb: Sb<Spi> PMID:16322506; Sb<sbd-201> (reduced) PMID:14668391
- mus312 (mutagen-sensitive 312): mus312<Z3997> PMID:15166149; mus312<Z1973> PMID:15166149
- Mod(var)1535: Mod(var)1535<1535> PMID:11901117
- lky: lky<KO> PMID:36342916
- W36: W36<W36> PMID:15545659
- klu: klu<P819> PMID:9272953; klu<P212> PMID:9272953
- trr: trr<EY06632>
- dsx: dsx<PL00284>; dsx<MI03050> PMID:25824290; dsx<KI.FLPG5> PMID:24631243; 1 more
- knax: knax<1> PMID:9539434

Further genes annotated to more specific terms (53):
jhamt Glys gsb-n Adi1 nito RanGAP Vps13D Sam-S l(1)G0094 cn AdamTS-A Rcd-1r Svip Csgalnact Akh tyw tkd Mccc2 Orc6 Hn vari Nup188 CG3999 bai trbl
l(3)89Br slow shps Ns3 ocm Hibch pyp Ibf2 Sil ti l(3)89Bo tutl Timp slpr pallid PheRS-m RpS17 nAChRbeta1 Ptth FoxL1 msn sff Spread-d Hakai CG1628
tw sct Jasper
